Gene list: myelodysplastic syndromes; preleukemia
Species: Homo sapiens
Database: Harmonizome dataset GAD Gene-Disease Associations
Description: disease cluster belonging to disease group cancer (Genetic Association Database)
Set type: disease
Association: gene-disease associations curated from genetic association studies
Measurement: genetic association by data aggregation from genome-wide association and other genetic association studies

Genes (7):
GSTT1, TNF, TGFB1, NPM1, IDH2, IDH1, CYP1A1
